microRNA set: negative regulation of protein localization to cell cortex (GO:1904777)
Species: Mus musculus
Database: miEAA, GO Annotations indirect mature

microRNAs (1):
mmu-miR-26a-5p
